positive regulation of myofibroblast contraction (GO:1904330)
Rattus norvegicus, miEAA, GO Annotations indirect mature

microRNAs (8):
- rno-miR-141-3p
- rno-miR-192-5p
- rno-miR-200a-3p
- rno-miR-200b-3p
- rno-miR-200c-3p
- rno-miR-215
- rno-miR-429
- rno-miR-9a-5p
